Intracellularly cAMP-activated Cation Channel Activity (GO:0005222)
Homo sapiens, Enrichr library GO Molecular Function 2026

Set type: genes annotated to a Gene Ontology molecular function
Resource: http://www.geneontology.org/

Genes (9):
CNGA1, CNGA2, CNGA3, CNGA4, CNGB1, CNGB3, HCN1, HCN2, HCN4
